Compound: dexlansoprazole
Species: Homo sapiens
Database: DSigDB
Evidence: text mining of abstracts

Genes named with it (2):
- ATP4A (ATPase H+/K+ transporting subunit alpha): PMID 20180789, 22155561, 22091198, 20687622, 23451835, 22455762
- CYP2C8 (cytochrome P450 family 2 subfamily C member 8): PMID 24887303, 22464259, 23350044, 22648560, 22648560, 22648560
